# pronephric nephron tubule development (GO:0039020)

Organism: Danio rerio
Source: FishEnrichr library GO Biological Process 2018
Set type: genes annotated to a Gene Ontology biological process

Genes (9):
- prkcz (protein kinase C, zeta)
- ift74 (intraflagellar transport 74)
- etv4 (ETS variant transcription factor 4)
- osr1 (odd-skipped related transcription factor 1)
- sim1a (SIM bHLH transcription factor 1a)
- mecom (MDS1 and EVI1 complex locus)
- irx3b (iroquois homeobox 3b)
- prkci (protein kinase C, iota)
- etv5a (ETS variant transcription factor 5a)
